JNJ-7706621
Homo sapiens, DGIdb

Targets (52):
- SIK2 (salt inducible kinase 2): DTC
- CAMKK2 (calcium/calmodulin dependent protein kinase kinase 2): DTC
- ROCK2 (Rho associated coiled-coil containing protein kinase 2): DTC
- CDK2 (cyclin dependent kinase 2): inhibitor; GuideToPharmacology
- DAPK3 (death associated protein kinase 3): DTC
- GSK3B (glycogen synthase kinase 3 beta): DTC
- FGFR1 (fibroblast growth factor receptor 1): DTC
- JAK2 (Janus kinase 2): inhibitor; DTC, GuideToPharmacology
- CLK2 (CDC like kinase 2): DTC
- AURKB (aurora kinase B): inhibitor; DTC, GuideToPharmacology
- GRK5 (G protein-coupled receptor kinase 5): DTC
- PRKAA1 (protein kinase AMP-activated catalytic subunit alpha 1): DTC
- ROCK1 (Rho associated coiled-coil containing protein kinase 1): DTC
- PAK4 (p21 (RAC1) activated kinase 4): DTC
- TYRO3 (TYRO3 protein tyrosine kinase): DTC
- KIT (KIT proto-oncogene, receptor tyrosine kinase): DTC
- AURKA (aurora kinase A): inhibitor; DTC, GuideToPharmacology
- MAP2K2 (mitogen-activated protein kinase kinase 2): DTC
- MET (MET proto-oncogene, receptor tyrosine kinase): DTC
- TYK2 (tyrosine kinase 2): DTC
- MELK (maternal embryonic leucine zipper kinase): DTC
- MARK3 (microtubule affinity regulating kinase 3): DTC
- PRKD3 (protein kinase D3): DTC
- MST1R (macrophage stimulating 1 receptor): DTC
- ACVR1 (activin A receptor type 1): DTC
- TAOK1 (TAO kinase 1): DTC
- RET (ret proto-oncogene): DTC
- CLK4 (CDC like kinase 4): DTC
- YES1 (YES proto-oncogene 1, Src family tyrosine kinase): DTC
- GSK3A (glycogen synthase kinase 3 alpha): DTC
- MAPK10 (mitogen-activated protein kinase 10): DTC
- LRRK2 (leucine rich repeat kinase 2): DTC
- ROS1 (ROS proto-oncogene 1, receptor tyrosine kinase): DTC
- KDR (kinase insert domain receptor): DTC
- CDK9 (cyclin dependent kinase 9): DTC
- FLT1 (fms related receptor tyrosine kinase 1): DTC
- MARK4 (microtubule affinity regulating kinase 4): DTC
- ABL1 (ABL proto-oncogene 1, non-receptor tyrosine kinase): DTC
- CDK7 (cyclin dependent kinase 7): DTC
- ALK (ALK receptor tyrosine kinase): DTC
- STK3 (serine/threonine kinase 3): DTC
- CDK5 (cyclin dependent kinase 5): DTC
- CDK1 (cyclin dependent kinase 1): inhibitor; GuideToPharmacology
- NTRK2 (neurotrophic receptor tyrosine kinase 2): DTC
- MAP2K1 (mitogen-activated protein kinase kinase 1): DTC
- MAPK8 (mitogen-activated protein kinase 8): DTC
- LIMK1 (LIM domain kinase 1): DTC
- RPS6KA3 (ribosomal protein S6 kinase A3): DTC
- LCK (LCK proto-oncogene, Src family tyrosine kinase): DTC
- MAP4K2 (mitogen-activated protein kinase kinase kinase kinase 2): DTC
- CSF1R (colony stimulating factor 1 receptor): DTC
- JAK3 (Janus kinase 3): DTC
